# Osteosarcoma

Organism: Homo sapiens
Source: DisGeNET, all sources
Class: Neoplastic Process

Score 0.3 or more (47):
- TP53 (tumor protein p53)
- CHEK2 (checkpoint kinase 2)
- RB1 (RB transcriptional corepressor 1)
- RECQL4 (RecQ like helicase 4)
- GRM4 (glutamate metabotropic receptor 4)
- SQSTM1 (sequestosome 1)
- WRN (WRN RecQ like helicase)
- AKT1 (AKT serine/threonine kinase 1)
- RUNX2 (RUNX family transcription factor 2)
- EGFR (epidermal growth factor receptor)
- EZH2 (enhancer of zeste 2 polycomb repressive complex 2 subunit)
- MET (MET proto-oncogene, receptor tyrosine kinase)
- MMP2 (matrix metallopeptidase 2)
- MYC (MYC proto-oncogene, bHLH transcription factor)
- VEGFA (vascular endothelial growth factor A)
- GSTP1 (glutathione S-transferase pi 1)
- SIRT1 (sirtuin 1)
- BMI1 (BMI1 proto-oncogene, polycomb ring finger)
- DHFR (dihydrofolate reductase)
- PHLDA2 (pleckstrin homology like domain family A member 2)
- KCNH1 (potassium voltage-gated channel subfamily H member 1)
- TNFRSF11A (TNF receptor superfamily member 11a)
- JUN (Jun proto-oncogene, AP-1 transcription factor subunit)
- MIR130B (microRNA 130b)
- MIR93 (microRNA 93)
- LOX (lysyl oxidase)
- RFC1 (replication factor C subunit 1)
- MIR328 (microRNA 328)
- WT1 (WT1 transcription factor)
- NR1I2 (nuclear receptor subfamily 1 group I member 2)
- MIR106B (microRNA 106b)
- CYP3A4 (cytochrome P450 family 3 subfamily A member 4)
- ESRRA (estrogen related receptor alpha)
- EXT1 (exostosin glycosyltransferase 1)
- CCNB3 (cyclin B3)
- EIF2S1 (eukaryotic translation initiation factor 2 subunit alpha)
- EXT2 (exostosin glycosyltransferase 2)
- FOLR1 (folate receptor alpha)
- PRDX2 (peroxiredoxin 2)
- ZW10 (zw10 kinetochore protein)
- TOPORS (TOP1 binding arginine/serine rich protein, E3 ubiquitin ligase)
- BRD4 (bromodomain containing 4)
- BCOR (BCL6 corepressor)
- MIR302B (microRNA 302b)
- MST1R (macrophage stimulating 1 receptor)
- RGS1 (regulator of G protein signaling 1)
- TAF15 (TATA-box binding protein associated factor 15)

Score 0.1 to 0.3 (102):
- BRCA2 (BRCA2 DNA repair associated)
- CDKN2A (cyclin dependent kinase inhibitor 2A)
- IL3 (interleukin 3)
- MDM2 (MDM2 proto-oncogene)
- AKAP12 (A-kinase anchoring protein 12)
- CITED2 (Cbp/p300 interacting transactivator with ED-rich tail 2)
- LZIC (leucine zipper and CTNNBIP1 domain containing)
- ATRX (ATRX chromatin remodeler)
- MTAP (methylthioadenosine phosphorylase)
- RPS19 (ribosomal protein S19)
- LMNA (lamin A/C)
- NFIB (nuclear factor I B)
- ACTB (actin beta)
- APEX1 (apurinic/apyrimidinic endodeoxyribonuclease 1)
- CCND1 (cyclin D1)
- BCL2 (BCL2 apoptosis regulator)
- BGLAP (bone gamma-carboxyglutamate protein)
- BMP2 (bone morphogenetic protein 2)
- CASP3 (caspase 3)
- CCK (cholecystokinin)
- CD44 (CD44 molecule (IN blood group))
- CDK4 (cyclin dependent kinase 4)
- CDKN1A (cyclin dependent kinase inhibitor 1A)
- CRK (CRK proto-oncogene, adaptor protein)
- MAPK14 (mitogen-activated protein kinase 14)
- CCN2 (cellular communication network factor 2)
- CTNNB1 (catenin beta 1)
- EGF (epidermal growth factor)
- EPHB2 (EPH receptor B2)
- ERBB2 (erb-b2 receptor tyrosine kinase 2)
- ERCC1 (ERCC excision repair 1, endonuclease non-catalytic subunit)
- ERCC2 (ERCC excision repair 2, TFIIH core complex helicase subunit)
- ESR1 (estrogen receptor 1)
- FGFR1 (fibroblast growth factor receptor 1)
- FOXM1 (forkhead box M1)
- FN1 (fibronectin 1)
- FOS (Fos proto-oncogene, AP-1 transcription factor subunit)
- MTOR (mechanistic target of rapamycin kinase)
- GLDC (glycine decarboxylase)
- GLI2 (GLI family zinc finger 2)
- GSK3B (glycogen synthase kinase 3 beta)
- HIF1A (hypoxia inducible factor 1 subunit alpha)
- HMGB1 (high mobility group box 1)
- IGF1 (insulin like growth factor 1)
- IGF1R (insulin like growth factor 1 receptor)
- IL1B (interleukin 1 beta)
- IL6 (interleukin 6)
- CXCL8 (C-X-C motif chemokine ligand 8)
- STMN1 (stathmin 1)
- MMP9 (matrix metallopeptidase 9)
- MT-CO2 (mitochondrially encoded cytochrome c oxidase II)
- TNFRSF11B (TNF receptor superfamily member 11b)
- PCNA (proliferating cell nuclear antigen)
- ABCB1 (ATP binding cassette subfamily B member 1)
- PIK3CA (phosphatidylinositol-4,5-bisphosphate 3-kinase catalytic subunit alpha)
- PIK3CB (phosphatidylinositol-4,5-bisphosphate 3-kinase catalytic subunit beta)
- PIK3CD (phosphatidylinositol-4,5-bisphosphate 3-kinase catalytic subunit delta)
- PIK3CG (phosphatidylinositol-4,5-bisphosphate 3-kinase catalytic subunit gamma)
- PLK1 (polo like kinase 1)
- MAPK1 (mitogen-activated protein kinase 1)
- MAPK3 (mitogen-activated protein kinase 3)
- PTEN (phosphatase and tensin homolog)
- PTH (parathyroid hormone)
- PTGS2 (prostaglandin-endoperoxide synthase 2)
- PTK2 (protein tyrosine kinase 2)
- ROCK1 (Rho associated coiled-coil containing protein kinase 1)
- S100A4 (S100 calcium binding protein A4)
- SOX2 (SRY-box transcription factor 2)
- SPP1 (secreted phosphoprotein 1)
- STAT3 (signal transducer and activator of transcription 3)
- TBX5 (T-box transcription factor 5)
- ZEB1 (zinc finger E-box binding homeobox 1)
- TGFB1 (transforming growth factor beta 1)
- TNF (tumor necrosis factor)
- EZR (ezrin)
- CXCR4 (C-X-C motif chemokine receptor 4)
- AIMP2 (aminoacyl tRNA synthetase complex interacting multifunctional protein 2)
- TNFSF11 (TNF superfamily member 11)
- TNFSF10 (TNF superfamily member 10)
- PROM1 (prominin 1)
- GRAP2 (GRB2 related adaptor protein 2)
- YAP1 (Yes1 associated transcriptional regulator)
- AHSA1 (activator of HSP90 ATPase activity 1)
- ADAMTS6 (ADAM metallopeptidase with thrombospondin type 1 motif 6)
- TBC1D9 (TBC1 domain family member 9)
- FBXW11 (F-box and WD repeat domain containing 11)
- RNF19A (ring finger protein 19A, RBR E3 ubiquitin protein ligase)
- POLDIP2 (DNA polymerase delta interacting protein 2)
- CD274 (CD274 molecule)
- WWOX (WW domain containing oxidoreductase)
- TUG1 (taurine up-regulated 1)
- ADAMTS17 (ADAM metallopeptidase with thrombospondin type 1 motif 17)
- MALAT1 (metastasis associated lung adenocarcinoma transcript 1)
- MIR143 (microRNA 143)
- MIR145 (microRNA 145)
- MIR21 (microRNA 21)
- MIR214 (microRNA 214)
- MIR27A (microRNA 27a)
- MIR34A (microRNA 34a)
- MIR133B (microRNA 133b)
- MTCO2P12 (MT-CO2 pseudogene 12)
- H3P10 (H3 histone pseudogene 10)

Score below 0.1, mostly text-mined (2134):
E2F1, FGF2, PTH1R, SOX9, COPS3, SETD2, MTDH, MIR126, MIR144, MIR19A, FAS, CTLA4, GDF2, HSPA4, CCN1, KIT, MAPK8, SOX4, TGFA, VDR, XIST, BECN1, SATB2, HPGDS, MEG3,
MIR183, MIR20A, MIR22, MIR17HG, MIR335, PARP1, ALB, ANXA5, ERCC5, GH1, NR3C1, HSP90AA1, MCL1, MMP13, NOTCH1, PMP22, POU5F1, MAPK7, PTHLH, RAC1, CXCL12, SLC2A1, SLC19A1, THBS1, TWIST1,
WNT5A, AURKB, WIF1, ZNF395, SEMA6A, FSD1, FSD1L, NEAT1, MIR140, MIR142, MIR150, MIR17, MIR203A, MIR221, MIR451A, MIR542, CASP9, CASR, TIMM8A, FASN, FOXO1, GLI1, GSTT1, HSPA5, IFI27,
IGF2, SMAD2, PSMD9, RAF1, ROS1, SPARC, VIM, CUL4B, TNKS, ZNRD2, DCTN6, SMUG1, TMED7, GDE1, SLC12A9, HMGN5, TICAM2, MIR132, MIR155, MIR199A1, MIR199A2, MIR206, MIR210, MIR217, MIR223,
MIR30A, MIR340, MIR503, POU5F1P3, POU5F1P4, UCA1, TMED7-TICAM2, COMMD3-BMI1, LOC110013312, H3P23, XIAP, ATM, BAX, BMP7, CASP8, CDC20, CDK6, CHEK1, CLU, CXADR, DNMT1, EPAS1, ERBB4, ESR2, FOXO3,
GSTM1, HAS2, HMGA1, ICAM1, IGFBP5, ITGB1, CD99, MMP3, MSN, SERPINF1, PPARG, PVT1, RELA, SDC2, SKP2, TIMP2, RECK, PLAAT3, CDK19, SNHG1, FOXP1, LEF1, ACKR3, CD276, COL18A1,
BCAR4, MIR100, MIR106A, MIR134, MIR139, MIR148A, MIR182, MIR195, MIR205, MIR212, MIR29A, MIR29B1, MIR135B, MIR382, MIR491, MIR664A, SNHG16, MICA, FOXC2-AS1, AKT2, ALDH1A1, ARR3, ATF4, BGN, CAV1,
CCNB1, CCNE1, CD47, CDK11B, CDH11, CDKN1B, COL1A1, CREB1, DUSP1, E2F2, ECT2, EIF4E, EWSR1, FGFR3, FGFR2, HLA-DOA, HRAS, HSF1, HTC2, IDH1, IGFBP3, IL1A, IL11RA, IRS1, JAK2,
KDR, KISS1, KIF22, KRAS, LDHA, LIF, SMAD4, MDM4, MKI67, MMP1, ABCC1, MTX1, NME1, YBX1, PAEP, PRKAR1A, MAP2K7, RNASE3, TSPAN31, SATB1, CCL2, SIX1, SNAI1, SPG7, SRC,
SYT1, TAFAZZIN, TGFB2, HSP90B1, VCP, VWF, TP63, RIPK1, TNFRSF10B, KLF4, ATG5, ROCK2, ZEB2, NR1I3, ABCB6, TRIM13, NDRG1, PDPN, LILRB1, DKK1, PDCD4, NOB1, OBP2A, SIRT6, NANS,
DANCR, KMT2C, GAS5, GORASP1, WNK1, FER1L4, HAVCR2, SNHG12, SLCO6A1, PTRH1, SOX2-OT, GSTK1, MIR127, MIR141, MIR152, MIR15A, MIR184, MIR186, MIR204, MIR29B2, MIR29C, MIR31, ZFAS1, MIR376C, MIR375,
MIR422A, MIR497, MIR486-1, CXADRP1, MIR33B, MIR590, MIR765, CDKN2B-AS1, HOTAIR, ADM, JAG1, ALK, ANPEP, ANXA2, APC, APRT, AR, RHOA, BMP6, CA9, CDK1, CDH2, CDK2, CDKN2B, CRP,
CTBP1, CYC1, DCN, DDB1, EDN1, EGR1, EPHA2, ERBB3, ERG, F3, FBN1, FHIT, FLT1, FRZB, GHR, GTF2H1, HDAC2, HGF, FOXA1, HOXA9, AGFG1, HES1, HSPB1, HSPB2, TNC,
IFNA1, IFNA13, IFNG, IL2, IL6R, IL10, IL11, ITGA2, ITGAV, LGALS1, LIMK1, LPA, LRP5, LSAMP, MAD2L1, SMAD1, SMAD7, MEF2D, MAP3K5, MFAP1, MMP7, MMP16, MNAT1, MXI1, NFKB1,
NOTCH3, ROR2, OXA1L, SERPINE1, PAX3, PDGFA, PDGFRB, PECAM1, PFKFB3, CDK14, PIM1, PKM, PTPA, MAP2K1, RAC2, RAD51, TRIM27, RPE65, MAP2K4, SFRP2, SP1, AURKA, TERT, TGFBR1, TIMP3,
TP73, TRAF6, NR1H2, UVRAG, TRPV1, WEE1, WNT1, XRCC3, HMGA2, FZD1, ABCC3, HSPB3, XPR1, RECQL5, ABCG2, GDF15, DCAF1, HDAC9, HDAC4, TRIM14, AGPAT2, KHDRBS1, PLK2, CKAP4, IL24,
RASSF1, KLRK1, PRAME, NUP62, GNL3, LATS2, DKK3, SGSM3, SENP1, SOST, ING4, DCTN4, FBXW7, POLE4, PAK5, GFOD3P, RAB22A, POLD4, EBF2, GGCT, PDCD1LG2, ARHGAP24, RPAIN, AFAP1-AS1, IL33,
SP7, MED19, ZEB1-AS1, MACC1, KMT5A, MIR107, MIR122, MIR130A, MIR136, MIR137, MIR18A, MIR181A2, MIR191, MIR192, MIR193A, MIR199B, MIR200B, MIR200C, MIR211, MIR224, MIR23A, MIR23B, MIR25, MIR26B, MIR301A,
MIR320A, MIR34C, MIR330, MIR370, MIR361, MIR377, MIR381, MIR449A, MIR409, MIR410, MIR202, MIR493, MIR506, MIR421, OIP5-AS1, MIR708, MIR874, MIR1908, KLRC4-KLRK1, H3P5, AADAC, AGTR1, AHR, ALOX5, ALPP,
AMBN, BIRC2, BIRC3, KLK3, FASLG, STS, ASS1, ATF3, ATIC, BMP4, BMPR2, KLF5, BTF3P11, PTTG1IP, CALCA, CALR, CAMK2A, CASP1, CAT, CBFB, CCNA2, CCNC, CCNG1, CD86, CD36,
CD63, CD151, CDH1, CDH4, CDK5, CDK8, CDK9, CEBPA, CEBPB, CHI3L1, CISH, COL11A2, KLF6, ATF2, CRYAB, CSF3, VCAN, CTSB, CTSL, CYP19A1, DAXX, GADD45A, DDOST, DDX5, DPEP1,
ATN1, E2F3, EDA, LPAR1, EP300, ERCC3, ERCC4, ETS2, EFEMP1, FGF1, FGF5, FOXF1, FOXC2, FLI1, FOSB, FOSL2, FPGS, FPR2, FRA16D, NR5A2, FTL, GABPA, GFRA1, GLS, GNAS,
GPI, CXCR3, ARHGAP35, GRM5, MSH6, GZMB, H2AX, H3-3A, H3-3B, HDAC1, HIC1, HK2, HLA-A, HMGCR, HOXB7, HOXC10, HSD11B2, IRF8, IDH2, IGF2R, RBPJ, IL2RA, CXCR1, CXCR2, IL12A,
TNFRSF9, ILK, IMPDH2, ING1, ING2, ITGA6, JUNB, JUND, LGALS3, LIMK2, LUM, CAPRIN1, MDK, MECP2, MGMT, MICB, MID1, MIF, MAP3K10, MMP11, MMP14, MSH3, MST1, MT2A, MT-ATP6,
MTHFR, MUC4, MYCN, NFE2L2, NME2, NPY, NOTCH2, CCN3, NOVA1, NTRK1, ODC1, OXTR, P2RX5, P2RX7, PRDX1, PRKN, PAX6, PDGFB, PDGFRA, PDK1, PLA2G4A, PLAU, PLD1, PML, POU2F1,
PRKCA, PRKCB, PRKCG, EIF2AK2, PSMC2, PTN, RDX, RECQL, RET, RPS6KA3, S100A6, S100A9, CCL5, CCL18, CX3CL1, SFRP1, SRSF3, FBXW4, SHOX, SLC1A3, SNAI2, FSCN1, SOX3, SOX5, SPINK1,
STK11, ADAM17, TBL1X, TCF7, TCF21, PPP1R11, TGFBI, TGM2, TIMP1, TLR4, TNFAIP1, TRPS1, TYMS, UBE2I, SUMO1, UCN, USP1, KDM6A, VEGFC, NSD2, WNT7B, WNT10B, XBP1, YY1, FZD5,
MLRL, TAM, AXIN2, BAP1, SNHG3, CUL4A, HAT1, TNFRSF25, ADAM9, TNFRSF10A, NRP1, CFLAR, CCN4, SPHK1, MBD2, CLDN8, MTA1, LATS1, PDCD5, PTTG1, PDLIM7, NHERF1, MAPK8IP1, ADAMTS3, ADAMTS2,
RAB3D, CLOCK, TRAF4, MELK, TRIM66, HDAC6, BCL2L11, RANBP9, SPRY2, KLF2, TUBA1B, NDC80, TACC3, CIB1, ATG7, ARPC1A, PDLIM5, POSTN, IGF2BP1, USP39, NES, FRS2, PPARGC1A, FERMT2, RIPK3,
NUDT21, KLF8, ATF6, NT5C2, CNOT1, KDM4C, MCF2L, SASH1, ANGPTL2, SLC7A11, DCAF13, WWTR1, NOC2L, RNU1-1, HBP1, LAMP3, BRD7, GAL, PLEKHO1, ZBTB7A, SIRT7, FXYD6, SOX18, FBLIM1, TET2,
FKBP14, IMP3, URGCP, DIABLO, GOPC, PLXDC1, MIB1, MMS19, BHLHE41, BIRC7, SNRNP25, TBL1XR1, HAND2-AS1, PHC3, TET1, DCAF11, SRCIN1, MAP1LC3B, ZNRF3, ING5, FOXD2-AS1, SNHG7, NKD1, NKD2, FOXP2,
TP53INP1, PRRT2, CYTOR, FOXP4, TWIST2, LINC00161, SPC24, SATB2-AS1, IRX2, SKA1, HOXA11-AS, CASC2, EWSAT1, LYPD5, TUSC7, DLX6-AS1, TRIM59, LINC01116, SNHG5, DICER1-AS1, FENDRR, LINC00511, HAGLR, LINC01194, MIRLET7G,
MIR10B, MIR125A, MIR146A, MIR149, MIR15B, MIR16-1, MIR181C, MIR185, MIR187, MIR19B1, MIR208A, MIR215, MIR216A, MIR222, MIR299, MIR302A, MIR30C1, MIR30C2, MIR33A, MIR95, MIR98, BLID, MIAT, MIR338, MIR342,
MIR374A, MIR376A1, MIR378A, MIR384, MIR424, MIR448, MIR363, MIR485, MIR488, MIR490, MIR146B, MIR494, MIR495, MIR193B, MIR181D, MIR522, MIR499A, MIR504, HAS2-AS1, SNHG6, MNX1-AS1, PRB2, SNHG20, MIR539, MIR552,
MIR564, MIR598, MIR618, MIR638, MIR645, MIR646, MIR92B, MIR663A, POTEF, HULC, LOC730101, MIR671, MIR300, MIR885, MIR543, MIR1247, MIR1301, MIR466, LINC01672, MIR210HG, SPRY4-IT1, NNT-AS1, PCAT1, LSINCT5, CDR1-AS,
AAVS1, ABCA1, ACLY, ACTA2, ACTG2, ACTN4, ACTL6A, ACYP2, ADORA3, ADRB2, AGER, AGT, APLNR, ALCAM, ALDH1B1, ALDOA, ALOX5AP, ALPI, ALPL, AMPH, ANCR, ANGPT2, ANXA1, ANXA3, ANXA6,
APAF1, AIRE, BIRC5, APOD, AQP1, AQP3, AREG, ARG2, RHOB, ARL2, ATHS, ATR, AXL, B2M, BAG1, BARD1, BCHE, BCL2A1, BCL2L2, BCL6, BCL9, OPN1SW, BCR, BDNF, BMP1,
BMP3, BNIP3, BPHL, BRCA1, BRAF, BSG, KLF9, BTF3, BTK, BUB1, CA8, DDR1, CALCR, CALML3, CANX, CASP6, CAV2, RUNX1, CBFA2T3, CBR3, CCND3, CD247, CD6, CD14, MS4A1,
CD28, CD40, CD74, CD81, CDC5L, CDC6, CDC25A, CDC27, CDC34, CDC42, CDH3, CDH5, CDH6, CDH15, CDH18, CDKN1C, CDKN2C, CDKN2D, CDKN3, CETN1, CFL1, FOXN3, TPP1, CMA1, CCR5,
CNN1, COL1A2, COL3A1, COL4A3, COL9A1, COL9A2, COL9A3, COMP, SLC31A1, MAP3K8, CRABP2, CREBBP, CRIP1, CRY1, CRY2, CSE1L, CSF1R, CSF2, CSN3, CSNK1G2, CSPG4, CTAA1, CTAG1B, CTBP2, CTNND1,
CTSD, CTSK, CYBB, CYLD, CYP2B6, CYP27B1, DAB2, DAPK1, DCC, AKR1C1, DDX3X, DHX9, DDX10, DES, GSDME, SEPTIN1, DKC1, DLG2, DMD, DNASE1L3, DNMT3B, DPP4, DPT, DPYD, DSG3,
DSPP, DTX1, DTYMK, E2F6, S1PR3, EDNRA, EDNRB, EEF1B2P2, EEF1D, EFNA1, EFNB1, EGR2, ELAVL2, ELF2, ELK1, CTTN, ENDOG, ENG, SLC29A1, EPHA7, EPS15, ESD, ETS1, ETV5, EYA2,
F2R, F8, FAT1, FAU, FBP1, FCN2, FDPS, FEN1, FGD1, FGF13, FGFR4, FGR, FHL2, VEGFD, FOXC1, FOXD1, FOXL1, FLII, FLOT2, FLT3LG, FLT4, FOLH1, FOLR2, FUS, FUT3,
XRCC6, GAK, GAPDH, GAS1, GATA1, GATA3, GC, GCG, GCHFR, GDF10, GFAP, GFER, GHRH, GHRHR, GJA1, GLI3, GLUL, FFAR1, GRM1, GSN, GSTM3, HSD17B10, HAL, HAS3, HDGF,
HELLS, CFHR1, HLA-C, HLA-DQA1, HLA-DQB1, HLA-DRB1, HLA-DRB4, HMGN1, HMGN2, HMOX1, HNF4A, HNRNPD, HOXA5, HOXA13, HOXB1, HOXB2, HOXB8, HOXC8, PRMT1, HSD11B1, HTR2A, IAPP, IFI16, IGFBP1, IGFBP7,
IGHG3, IL1R1, IL12B, IL15, IL16, IL17A, IL18, CXCL10, IRF1, IRF2, ISG20, ITGA3, ITGA4, ITGA5, ITGAM, ITGB2, ITGB3, JAK1, CD82, KCNMA1, KCNQ1, KIF5B, KIF11, KRT19, L1CAM,
FADS1, LNPEP, LPL, LRP1, LRP6, LSS, LTA, LTBP2, TACSTD2, MARCKS, MXD1, SMAD3, MAGEA4, MAGEA10, MCAM, MCM2, CD46, SMCP, RAB8A, MEN1, MELTF, MAP3K9, KMT2A, MME, MMP8,
MMP12, MNDA, MPO, MPP1, MPST, MSH2, MSI1, MSMB, MSX2, NUDT1, MT-ND1, MTNR1A, TRIM37, MMUT, MYD88, MYL2, MYO10, CEACAM6, NUCLEOLIN, NELL1, NEU1, NF2, NFIC, NGFR, NKX2-2,
NOS1, NOS2, NPM1, NPPB, NRAS, OLR1, ORC2, OXT, P2RY2, P4HB, PAFAH1B1, PAWR, PAX1, PAX4, PAX7, PCK2, PCYT1A, PDCD1, PDE4A, PDK4, PF4, PFKFB2, PFN2, PGAM1, PGC,
PGF, SLC25A3, PHEX, SERPINB6, SERPINE2, PIGF, PIGR, PKD1, PLAG1, PLAT, PLAUR, PLCL1, PLCG1, PLCG2, PLG, PLXNA1, PMCH, POLA1, POLD1, POLR2C, POMC, PON1, POU1F1, MED1, PPP2R2A,
PPP2R2B, PRKAA1, PRKAA2, PRKAB1, PRKDC, PRKG2, MAP2K3, DNAJC3, PRL, PRLR, PRNP, PROS1, PSMA6, PSMD10, PSMD12, PTCH1, PTGER1, PTPN6, PTPN7, PTPRZ1, PVR, PXN, RAB13, RAB27B, RAD21,
RANBP1, RAP1A, RAP2B, RARA, RASA1, RASGRF1, RBP2, OPN1LW, REG1A, REN, RENBP, REV3L, RFC2, RHAG, RLN2, RNH1, RNU1-4, ROBO1, RPA3, RPL7A, RPL10, RPL34, RPS3, RPS6KB1, RPS9,
RPS15A, S100A1, S100A2, S100A8, S100A11, S100A12, S100B, SAA4, SAI1, MAPK12, SCN8A, CCL3, CCL24, CXCL6, CXCL5, SDC1, SDC4, SDHA, SDHC, SRSF1, SH3GL1, SIX3, SLC1A1, SLC2A4, SLC3A2,
SLC12A1, SLC16A1, SLC18A2, SLC20A1, SLC20A2, SLC22A2, SLPI, SMO, SMPD2, SNCA, SOAT1, SOD1, SPOCK1, SREBF1, TRIM21, SSR1, SSX2, STAR, STAT1, STAT5A, SULT1E1, STIM1, SULT1A3, VAMP2, SYK,
TAC1, TACR1, TAGLN, MAP3K7, TAL1, TAT, CNTN2, TBX2, TCF4, HNF1A, TCF3, TCF12, TEAD1, TERF1, TERF2, NR2F1, TFRC, TGFB1I1, TGFBR3, TH, THBS3, THOP1, TIAM1, TMSB4X, TNFRSF1A,
TNNC1, TOP1, TOP3A, TP53BP1, TPM1, TPR, TPT1, CRISP2, NR2C2, TRAF3, HSP90B2P, TSHR, TTN, TTR, TXNRD1, SMARCAD1, UBC, UBE2V1, UCHL1, UQCRC1, VASP, VCAM1, VHL, VIP, BEST1,
VRK1, WNT2, WNT6, WNT2B, XPA, XPO1, XRCC1, XRCC5, YWHAE, YWHAG, YWHAZ, ZFX, ZIC2, PRDM2, DAP3, USP7, SLBP, DEK, BAG6, TFEB, MAFK, TUSC3, CSRP3, FOSL1, AD5,
KMT2D, ALX1, GPR68, COIL, NCOA3, USP9X, NAA10, ARID1A, H4C9, AXIN1, FZD7, FZD8, FZD9, H2BC21, H4C1, H4C4, H4C6, H4C12, H4C11, H4C3, H4C8, H4C2, H4C5, H4C13, H4C14,
RPS19, SPARCL1, SPOP, ULK1, NR0B2, RASAL1, CUL1, IRS4, PPM1D, PIK3R3, PARG, DGKZ, CBX4, KHSRP, RUVBL1, SOCS1, EIF3A, EIF3B, EIF3C, EIF3H, VAMP8, PEA15, TRADD, CRADD, TNFSF9,
TNFRSF6B, FADD, TNFRSF18, DLK1, IL18R1, INPP4B, CES2, NRP2, KAT2B, CDK5R1, PER2, IER3, VNN2, BUD31, CPNE1, KYNU, F2RL3, SOCS3, SYT7, CLDN12, CLDN10, CLDN2, DIRAS3, TBX18, SLC16A4,
SLC16A3, CCNB2, ATG12, NEURL1, DYRK1B, LPAR2, BUB3, HACD1, RAB11B, MSC, SOCS6, CD163, TCEAL1, SLIT2, LHX2, PPIG, ADIPOQ, TSIX, CHST2, NCR2, NCR1, MED27, QKI, EIF2AK3, ADAMTS4,
ADAMTS1, NPEPPS, EEF1E1, TP53I3, CXCL14, ABCG1, ISG15, ESPL1, DOCK4, EIF4A3, PIEZO1, RB1CC1, GAB2, TOX4, DDX46, MFN2, MVP, AKT3, SRA1, HDAC5, ABCC5, DNM1L, NR1H3, HUWE1, PTPRU,
PQBP1, ACTR2, TSPAN1, HIPK3, G3BP1, EBI3, ZNF197, TNK2, NBR2, LRRC17, ABCC4, RAMP2, EFS, APC2, DLEU1, NMUR1, IKZF1, AKR1A1, TFG, SEMA3A, MYL9, PIAS3, CPQ, SPON1, GPNMB,
CAP1, CREB3, CARM1, NCOA2, SEMA4D, KAT5, IPO8, UBD, DCTN2, SLC34A2, SIVA1, MRPL28, SORBS1, TXNRD2, SLCO1B1, MYL12A, TXNIP, NPRL2, IGF2BP3, CXCR6, CTCF, TNFSF13B, PTGES3, PLK4, STAG2,
KDM5B, ZMYND11, WASF3, CCL27, HPSE, HCP5, NMU, RAB10, MALT1, JTB, BLCAP, SUB1, EHD1, BTG3, ERP29, IFI44L, KCNQ1OT1, COPS5, GLIPR1, RAB31, WWP1, CNMD, TOPBP1, EMILIN1, CORO1A,
FSTL1, STRAP, LZTS1, PTENP1, POLG2, CBX3, MGLL, RRAS2, PHLDA1, VASH1, ATG14, ZHX2, MMRN1, KDM2A, KDM4B, PDZD2, IFT38, PPRC1, COLGALT2, KDM6B, ATG4B, RHOBTB2, RRP12, TRIM2, USP22,
WDR7, PUM2, SRGAP2, COTL1, SF3B1, HEY1, ICMT, SUZ12, NNT, LPAR3, CCNDBP1, CLEC5A, CORO1C, PRND, LDOC1, TRIM29, SGK3, CADM1, IL17RA, QPCT, TNFAIP8, BACE2, TXN2, ARMC8, BRMS1,
POT1, CLIC4, NGDN, ATRNL1, PRPF31, SPAG8, TINF2, NUPR1, AATF, GREM1, CKAP2, PELP1, SND1, NSG1, TSPAN13, MTBP, SND1-IT1, BBC3, PDLIM3, PGAP2, BHLHE22, RABGEF1, KCNMB4, STK39, MCAT,
MAT2B, DLL1, GIT1, BZW2, MCTS1, UBE2T, NXT1, TBK1, UHRF1, RMC1, PSAT1, EFEMP2, KCNIP3, IL22, TRAT1, FOXP3, MED31, NDUFA13, ANGPTL4, SDF4, LINC00328, NT5C3A, PLAC8, TNFRSF12A, ATRAID,
LIMA1, TRIAP1, TDP2, RAB23, RTEL1, CDK12, RSF1, MAP3K20, IL17D, FGFRL1, TLR9, TREM2, TERF2IP, XRN1, ANKIB1, KRT20, P4HTM, MBTD1, NSD3, SEMA4C, LAMTOR1, MARCHF1, MOCOS, ATG16L1, KIF26B,
ANO1, WRAP53, CDCA8, MSTO1, CEP55, PRMT6, RCBTB1, NAT10, KIRREL1, PACC1, DRAM1, LGR4, CAMK2N1, SOX6, FERMT1, MFN1, RABL6, KDM4D, IPO9, CEP72, PAG1, UBAP2, ZC4H2, MYDGF, METTL3,
CTPS2, RPRM, RETN, ZC3HAV1, GPR137, SPHK2, DPYSL5, CHPT1, PDXP, UTP3, PCBP4, PNPLA2, LPAR5, CD248, RALGAPB, SALL4, TMIGD3, BIRC6, MTUS1, HACE1, WDR48, CIP2A, FANCM, NCOA5, HES4,
RAP2C, ZNF410, CXCL16, OVOL2, IL21, SCPEP1, SENP2, TGIF2, SRR, UBE2O, CLSTN2, LRRC4, TNMD, DCLRE1C, DEPTOR, TUT1, RAPH1, TRPM8, ASPSCR1, MAPKAP1, IRX1, MUL1, TIPE2, VTCN1, COLGALT1,
SUV39H2, SLC25A22, ATAD5, DHDDS, WLS, NRSN2, SEMA6D, ZC3H12A, ASRGL1, RUBCNL, FBXO11, ULBP2, ULBP1, TNKS2, TAS1R1, WNT5B, SLC38A1, NUF2, RASSF5, SOX7, FERMT3, ITCH, RASSF4, TMPRSS13, MAGT1,
BRMS1L, HVCN1, SPZ1, KDM2B, MYO18B, CBX2, ORAI1, WNT3A, LMLN, GADD45GIP1, STARD13, LINC00473, TBL1Y, PRMT9, SPOCD1, SHKBP1, MYOCD, TTYH2, MYL12B, EGLN3, CDCA5, LARP4, GLCCI1, HELQ, CYGB,
TNFRSF13C, CTHRC1, PANX3, PRAP1, CPXM2, TMEM45B, H4C16, TPPP2, TIPE1, LINC00628, SLX4IP, NMS, IL31RA, CD109, DBH-AS1, LINC00028, STK35, CFAP251, A2ML1, APCDD1, ILF3-DT, CILP2, CCDC80, CMTM8, PAQR3,
DAB2IP, AMOT, FEZF1-AS1, CBLL2, FBXO39, UBXN2A, RASSF6, LINC00858, ASXL1, PRSS55, NAIF1, RTKN2, FOXK1, SCUBE3, ZNRF2, ATP6V1C2, CTAG1A, IL27, ADGRF1, SBF2-AS1, FOXR1, HNF1A-AS1, FBXL19-AS1, LINC00324, METRNL,
LAMA1, LINC00323, HOXA-AS2, SNHG15, SACK1H, SCARA5, SCAI, FFAR4, TMEM119, LINC01139, STING1, H3P44, PWAR4, ZNF699, USP17L2, TBPL2, PEDS1, PEDS1-UBE2V1, IFITM5, USP17L9P, MIR100HG, GASAL1, MIRLET7B, MIRLET7D, MIRLET7I,
MIR154, MIR16-2, MIR190A, MIR196A1, MIR198, MIR24-1, MIR34B, MIR7-1, MIR7-2, MIR7-3, MIR96, MIR99B, MIR151A, MIR323A, MIR326, MIR337, MIR339, MIR346, MIR372, MIR373, MIR196B, MIR379, MIR423, MIR425, DUXAP9,
MIR4435-2HG, MIR31HG, MIR429, H4C15, MIR20B, MIR433, MIR323B, MIR452, MIR489, MIR511, MIR492, MIR432, MIR496, MIR520B, MIR524, MIR519D, MIR520D, MIR501, MIR502, MIR505, MIR509-1, MIR487A, CERNA2, CRNDE, BCRP1,
H3P16, LINC00273, NME1-NME2, MIR544A, MIR449B, MIR567, MIR569, MIR570, MIR577, MIR582, MIR584, MIR586, MIR596, MIR599, MIR603, MIR610, MIR613, MIR624, MIR625, MIR627, MIR628, MIR630, MIR635, MIR641, MIR642A,
MIR643, MIG7, MIR660, MIR661, SNHG4, SSX2B, LINC00460, USP17L24, USP17L25, USP17L26, USP17L27, USP17L28, USP17L29, USP17L30, CDK11A, NBAT1, CCR2, MIR758, MIR454, MIR802, TSL, MIR876, MIR744, MIR873, MIR216B,
MIR935, MIR940, MIR208B, MIR944, MIR889, MIR190B, MIR939, TMPO-AS1, CD24, MIR1224, MIR1225, MFT2, CASC11, ADPGK-AS1, LOXL1-AS1, DNAJC3-DT, H3C9P, MIR1284, MIR1200, MIR1286, MIR1182, MIR1248, MIR1296, MIR1205, MIR1258,
MIR1269A, MIR1270, MIR1294, MIR1228, MIR1271, MIR1253, MIR1238, MIR1281, MIR1304, MIR1972-1, DLG2-AS1, MIR761, MIR449C, HOTTIP, MIR3200, MIR4262, MIR3928, LINC01133, ITGB2-AS1, LUCAT1, LINC00963, CBR3-AS1, PCAT6, THORLNC, TTN-AS1,
CCAT1, RAB11B-AS1, LINC00968, TMX2-CTNND1, MIR4695, MIR499B, MIR4443, MIR2682, H3P12, HIF1A-AS2, FALEC, LINC-ROR, FOXP4-AS1, PANDAR, NPTN-IT1, BLACAT1, CCAT2, B4GALT1-AS1, LNCNEF, GHET1, CSAG2, WWOX-AS1, HAGLROS, PACERR, MYOSLID,
UPK3B, CERNA3, NKILA, CCEPR, LINC01705, LOC110351180, BTG3-AS1, H3P9, H3P47

UMLS: C0029463
